Organism: Arabidopsis thaliana
Source: Gene Ontology annotations
Aspect: cellular component
Further genes annotated only to more specific terms: 302
Evidence codes: IBA biological aspect of ancestor; IC inferred by curator; IDA direct assay; IEA electronic annotation; IPI physical interaction; ISS sequence or structural similarity; TAS traceable author statement

Genes annotated directly (15):
- CUL1 (cullin 1): part of, IPI with SKP1, TIR1, AT5G42190 PMID:10398681
- TIR1 (F-box/RNI-like superfamily protein): part of, IDA PMID:10398681
- UFO (F-box family protein): part of, IPI with SKP1 PMID:10607296; IBA
- CUL3 (cullin 3): part of, TAS PMID:11019805; IEA
- BRIZ2 (zinc finger (C3HC4-type RING finger) family protein): part of, IC PMID:20810661
- AT3G42830 (RING/U-box superfamily protein): part of, TAS PMID:11019805; IEA
- SKP1 (S phase kinase-associated protein 1): part of, TAS PMID:11019805
- APC2: part of, TAS PMID:11019805; IEA
- UPL1: part of, TAS PMID:11019805; ISS PMID:10571878
- UPL2: part of, TAS PMID:11019805
- BRIZ1 (zinc finger (ubiquitin-hydrolase) domain-containing protein): part of, IC PMID:20810661
- MAX2 (RNI-like superfamily protein): part of, IPI with SK18 PMID:11487692; IEA
- PRT1 (proteolysis 1): part of, TAS PMID:11019805
- CUL3B (cullin 3B): part of, TAS PMID:11019805; IEA
- EMB2771: part of, TAS PMID:11019805

Genes annotated directly: part of, IBA (52):
- ARI1 (RING/U-box superfamily protein)
- ARI10 (RING/U-box superfamily protein)
- ARI11 (RING/U-box superfamily protein)
- ARI12 (RING/U-box superfamily protein)
- ARI13 (RING/U-box superfamily protein)
- ARI14 (IBR domain-containing protein)
- ARI15 (RING/U-box superfamily protein)
- ARI16 (IBR domain-containing protein)
- ARI2 (RING/U-box superfamily protein)
- ARI3 (RING/U-box superfamily protein)
- ARI4 (IBR domain containing protein)
- ARI5 (RING/U-box superfamily protein)
- ARI6 (miscRNA)
- ARI7 (IBR domain-containing protein)
- ARI8 (IBR domain-containing protein)
- ARI9 (RING/U-box superfamily protein)
- AT1G11110 (LisH and RanBPM domains containing protein)
- AT1G61150 (LisH and RanBPM domains containing protein)
- AT2G04740 (ankyrin repeat family protein)
- AT2G21420 (IBR domain containing protein)
- AT2G25360 (RING/U-box superfamily protein)
- AT2G25370 (RING/U-box superfamily protein)
- AT2G26130 (RING/U-box protein with C6HC-type zinc finger)
- AT2G26135 (RING/U-box protein with C6HC-type zinc finger)
- AT3G08990 (Yippee family putative zinc-binding protein)
- AT3G11230 (Yippee family putative zinc-binding protein)
- AT3G26750 (HECT-like ubiquitin-conjugating enzyme (E2)-binding protein)
- AT3G43180 (RING/U-box superfamily protein)
- AT3G43750 (RING/U-box protein with C6HC-type zinc finger domain-containing protein)
- AT3G45470 (IBR domain containing protein)
- AT3G45480 (RING/U-box protein with C6HC-type zinc finger)
- AT3G45510 (RING/U-box protein)
- AT3G45540 (RING/U-box protein with C6HC-type zinc finger)
- AT3G45555 (RING/U-box protein)
- AT3G45560 (zinc finger (C3HC4-type RING finger) family protein)
- AT3G45570 (RING/U-box protein with C6HC-type zinc finger domain-containing protein)
- AT3G45580 (RING/U-box protein with C6HC-type zinc finger)
- AT3G53690 (RING/U-box superfamily protein)
- AT3G55890 (Yippee family putative zinc-binding protein)
- AT4G09300 (LisH and RanBPM domains containing protein)
- AT4G15840 (BTB/POZ domain-containing protein)
- AT4G19670 (RING/U-box superfamily protein)
- AT5G07640 (RING/U-box superfamily protein)
- AT5G37560 (RING/U-box superfamily protein)
- AT5G53940 (Yippee family putative zinc-binding protein)
- AT5G60250 (zinc finger (C3HC4-type RING finger) family protein)
- AT5G63740 (RING/U-box superfamily protein)
- AT5G66810 (Ran-binding protein in the microtubule-organising centre protein)
- NHL8 (NDR1/HIN1-like 8)
- PRT6 (proteolysis 6)
- RIN2 (RPM1 interacting protein 2)
- RIN3 (RPM1 interacting protein 3)

Genes annotated directly: part of, IEA (4):
AT5G57035, RBX1, AT5G15400, RKP

GO term: ubiquitin ligase complex
A protein complex that includes a ubiquitin-protein ligase and enables ubiquitin protein ligase activity. The complex also contains other proteins that may confer substrate specificity on the complex.
Identifier: GO:0000151
Parent terms: is a intracellular protein-containing complex; is a transferase complex
Child terms with annotated genes: nuclear ubiquitin ligase complex (30); cytoplasmic ubiquitin ligase complex (5); cullin-RING ubiquitin ligase complex (296); HULC complex (2); GID complex (5)
